Compounds and their targets, DGIdb
Organism: Homo sapiens
Each line gives the genes, then the name.

NFE2L2 (DTC) -> 6-CHLOROFLAVONE
NFE2L2 (DTC) -> GNF-PF-3107
NFE2L2 (DTC) -> P-TOLUENESULFONAMIDE
NFE2L2 (DTC) -> PAMICOGREL
NFE2L2 (DTC) -> 2,4-DINITROTOLUENE
NFE2L2 (DTC) -> BROMAMINIC ACID
NFE2L2 (DTC) -> SUFORAPHANE ISOSELENOCYANATE
NFE2L2 (DTC) -> GNF-PF-1232
NFE2L2 (DTC) -> DIMETHISTERONE
NFE2L2 (DTC) -> 6-METHYLCOUMARIN
NFE2L2 (DTC) -> PHENYL 2-PHENYLETHENESULFONATE
NFE2L2 (DTC) -> 2-NITROFLUORENE
NFE2L2 (DTC) -> OCTABENZONE
NFE2L2 (DTC) -> TRETAZICAR
NFE2L2 (DTC) -> METOLACHOR
NFE2L2 (DTC) -> LAGASCATRIOL
NFE2L2 (DTC) -> PROPYL GALLATE
NFE2L2 (DTC) -> CHLOROPHENOTHANE
NFE2L2 (DTC) -> BENZO[B]TRIPHENYLENE
NFE2L2 (DTC) -> PHENYLPYRUVATE
NFE2L2 (DTC) -> GAMMA-CYHALOTHRIN
NFE2L2 (DTC) -> 1-HYDROXY-4-ETHOXYBENZENE
NFE2L2 (DTC) -> GNF-PF-4789
NFE2L2 (DTC) -> BROMODIOLONE
NFE2L2 (DTC) -> CHLOROTRIPHENYLSTANNANE
NFE2L2 (DTC) -> GNF-PF-3949
NFE2L2 (DTC) -> DEHYDROEPIANDROSTERONE ACETATE
NFE2L2 (DTC) -> 4,4'-DIHYDROXYDIPHENYLMETHANE
NFE2L2 (DTC) -> MOLINATE
NFE2L2 (DTC) -> FOSPIRATE
NFE2L2 (DTC) -> TCMDC-125472
NFE2L2 (DTC) -> 1-NITROPYRENE
NFE2L2 (DTC) -> PREGNENOLONE-16α-CARBONITRILE
NFE2L2 (DTC) -> CHLOROACETIC ACID
NFE2L2 (DTC) -> METHYLEUGENOL
NFE2L2 (DTC) -> NEPAPRAZOLE
NFE2L2 (DTC) -> 2-BROMOETHANOL
NFE2L2 (DTC) -> BETANAPHTHOL
NFE2L2 (DTC) -> PIPOXOLAN HYDROCHLORIDE
NFE2L2 (DTC) -> NITROGEN MUSTARD HN-3
